UV-Sensitive Syndrome 3
Rattus norvegicus, Rat Genome Database disease ontology annotations

Identifier: DOID:9006357
Synonyms: UVSS3; UVSSA-related condition
Parent terms: is a UV-sensitive syndrome
Evidence codes: ISO sequence orthology

Genes annotated directly (1):
- Uvssa (UV-stimulated scaffold protein A): ISO from OMIM; ISO from ClinVar PMID:22466612
